urate transmembrane transporter activity
Bos taurus, Gene Ontology annotations

Enables the transfer of urate from one side of a membrane to the other. Urate is the anion of uric acid, 2,6,8-trioxypurine, the end product of purine metabolism in certain mammals and the main excretory product in uricotelic animals.

Identifier: GO:0015143
Synonyms: uric acid transmembrane transporter activity
Parent terms: is a salt transmembrane transporter activity
Aspect: molecular function
Evidence codes: IEA electronic annotation; ISS sequence or structural similarity

Genes annotated directly (3):
- ABCG2 (ATP binding cassette subfamily G member 2): enables, IEA; ISS
- SLC17A2 (solute carrier family 17 member 2): enables, ISS
- SLC29A3 (solute carrier family 29 member 3): enables, IEA; ISS

Genes annotated directly: enables, IEA (4):
SLC17A4, SLC17A3, SLC22A12, SLC2A9
